mitochondrial processing peptidase complex
Dictyostelium discoideum, Gene Ontology annotations

A protein complex consisting of a regulatory subunit (alpha-MPP) and a catalytic subunit (beta-MPP) that catalyzes the release of N-terminal targeting peptides from precursor proteins imported into the mitochondrion.

Identifier: GO:0017087
Parent terms: is a mitochondrial protein-containing complex; is a endopeptidase complex; part of mitochondrial matrix
Aspect: cellular component
Evidence codes: IBA biological aspect of ancestor; ISS sequence or structural similarity

Genes annotated directly (3):
- mppA (mitochondrial processing peptidase alpha subunit): part of, ISS; IBA
- mppB (mitochondrial processing peptidase beta subunit): part of, ISS; IBA
- DDB_G0290997 (peptidase M16 family protein): part of, IBA
